Compound: GX-201
Species: Homo sapiens
Database: Probes & Drugs

Targets (9):
- SCN5A (sodium voltage-gated channel alpha subunit 5): biochemical pActivity 7.46
- SCN4A (sodium voltage-gated channel alpha subunit 4): biochemical pActivity 7.55
- SCN8A (sodium voltage-gated channel alpha subunit 8): biochemical pActivity 6.68
- SCN2A (sodium voltage-gated channel alpha subunit 2): biochemical pActivity 7.19
- SCN1A (sodium voltage-gated channel alpha subunit 1): biochemical pActivity 6.78
- SCN7A (sodium voltage-gated channel alpha subunit 7): biochemical pActivity 8.46
- SCN3A (sodium voltage-gated channel alpha subunit 3): biochemical pActivity 6.75
- SCN10A (sodium voltage-gated channel alpha subunit 10): biochemical pActivity 4.89
- SCN9A (sodium voltage-gated channel alpha subunit 9): biochemical pActivity 6.72
